Organism: Homo sapiens
Source: ChIP-Atlas target genes
Method: ChIP-seq peaks within 1 kb of the transcription start site, averaged over public experiments; at most 1,000 genes are listed

Genes ranked by mean peak score (48):
PRTN3, UBE2I, SLC35E2B, RIMBP3C, RIMBP3B, LGR6, SNX8, USP17L5, USP17L30, USP17L29, USP17L28, USP17L27, USP17L26, USP17L25, USP17L24, ZSCAN22, SPRING1, RNFT2, CCDC187, GIMAP6, SPACA6, CYP4F11, OCA2, OPN4, ECE1,
BRD7, TRIM44, GAGE2C, GAGE2B, GAGE2A, SEPTIN5, RAB7B, COL6A1, TMEM98, PLK5, ARSA, TBXA2R, PHF19, ZYG11B, C2CD2, CD300A, ATP6V1G1, FOXS1, PLXNA4, GZMM, ESPNL, AJUBA, CALN1

Factor: TSC22D4 (TSC22 domain family member 4)
